spindle pole
Mus musculus, Gene Ontology annotations

Either of the ends of a spindle, where spindle microtubules are organized; usually contains a microtubule organizing center and accessory molecules, spindle microtubules and astral microtubules.

Identifier: GO:0000922
Parent terms: is a cellular anatomical structure; part of spindle
Child terms with annotated genes: polar microtubule (5); spindle pole centrosome (18); meiotic spindle pole (2); mitotic spindle pole (41)
Aspect: cellular component
Evidence codes: IBA biological aspect of ancestor; IDA direct assay; IEA electronic annotation; ISO sequence orthology; ISS sequence or structural similarity; NAS non-traceable author statement; TAS traceable author statement

Genes annotated directly (47):
- Dctn4 (dynactin 4): located in, ISO; IEA
- Kif2a (kinesin family member 2A): colocalizes with, ISS; IEA; ISO | located in, IEA
- Golga2 (golgin A2): located in, IDA PMID:21552007; IEA
- Mtcl1 (microtubule crosslinking factor 1): is active in, IBA | located in, IDA PMID:23902687; IEA; ISO
- Kif15 (kinesin family member 15): located in, ISS
- Cep63 (centrosomal protein 63): is active in, IBA | located in, ISS
- Numa1 (nuclear mitotic apparatus protein 1): located in, IEA; ISO; ISO PMID:18331714
- Ckap5 (cytoskeleton associated protein 5): is active in, IBA | located in, IEA; ISO
- Lats2 (large tumor suppressor 2): is active in, IBA | located in, IDA PMID:15343267; IEA; ISO
- Ttll13 (tubulin tyrosine ligase-like family, member 13): located in, IDA PMID:40593606; IEA; ISO
- Aspm (abnormal spindle microtubule assembly): located in, IDA (part of neurecto-epithelial cell; part of telencephalon) PMID:16798874; IDA (part of neurecto-epithelial cell; part of telencephalon) PMID:20823249
- Cep95 (centrosomal protein 95): is active in, IBA | located in, IEA; ISS; ISO
- Fam110a (family with sequence similarity 110, member A): located in, IDA PMID:34080749; IEA; ISO
- Nsl1 (NSL1, MIS12 kinetochore complex component): located in, NAS PMID:21633384
- Wdr62 (WD repeat domain 62): is active in, IBA | located in, IEA; ISO
- Dsn1 (DSN1 homolog, MIS12 kinetochore complex component): located in, NAS PMID:21633384
- Inppl1 (inositol polyphosphate phosphatase-like 1): located in, ISS; IEA
- Spast (spastin): located in, ISS; ISO
- Bod1 (biorientation of chromosomes in cell division 1): located in, ISO
- Cenpf (centromere protein F): is active in, IBA | located in, IEA; ISO
- Aurka (aurora kinase A): is active in, IBA | located in, IDA PMID:27753540; IEA
- Nedd9 (neural precursor cell expressed, developmentally down-regulated gene 9): located in, IDA (part of 2-cell stage embryo) PMID:19376971; IEA
- Tubg1 (tubulin, gamma 1): located in, TAS PMID:15007207
- Diaph3 (diaphanous related formin 3): is active in, IDA PMID:24069443
- Tpt1 (tumor protein, translationally-controlled 1): located in, ISS; ISO
- Wdr73 (WD repeat domain 73): colocalizes with, IBA; IEA; ISO | located in, IEA
- Tpx2 (TPX2, microtubule-associated): colocalizes with, IBA; IEA; ISO | located in, IEA
- Plk1 (polo like kinase 1): is active in, IBA | located in, ISO; IEA; ISO PMID:18331714
- Bex6 (brain expressed family member 6): located in, ISO
- Pmf1 (polyamine-modulated factor 1): located in, NAS PMID:21633384
- Mad2l1 (MAD2 mitotic arrest deficient-like 1): located in, IDA PMID:10964468; IDA PMID:17504913; IEA
- Nedd1 (neural precursor cell expressed, developmentally down-regulated gene 1): is active in, IBA | located in, IDA PMID:18239929
- Dctn1 (dynactin 1): is active in, IBA | located in, IDA PMID:26765568; IEA; ISO
- Sgo1 (shugoshin 1): located in, IEA; ISO; ISO PMID:18331714
- Mad1l1 (MAD1 mitotic arrest deficient 1-like 1): located in, IDA PMID:17504913; IEA
- Mis12 (MIS12 kinetochore complex component): located in, NAS PMID:21633384
- Aaas (achalasia, adrenocortical insufficiency, alacrimia): located in, IEA; ISO; ISS PMID:26246606
- Mapk14 (mitogen-activated protein kinase 14): located in, IDA PMID:15509711
- Nin (ninein): located in, ISO PMID:18331714
- Tacc3 (transforming, acidic coiled-coil containing protein 3): is active in, IBA | located in, IEA
- Kif11 (kinesin family member 11): colocalizes with, IEA; ISO | located in, IEA
- Dynlt2b (dynein light chain Tctex-type 2B): colocalizes with, IEA
- Dync2i1 (dynein 2 intermediate chain 1): colocalizes with, IBA; IEA
- Cfap100 (cilia and flagella associated protein 100): located in, IDA PMID:40593606; IEA; ISO
- Psrc1 (proline/serine-rich coiled-coil 1): colocalizes with, ISS; IBA; IEA; ISO | located in, IEA
- Nek2 (NIMA (never in mitosis gene a)-related expressed kinase 2): located in, IDA (part of early embryonic cell (metazoa); part of 1-cell stage embryo) PMID:15479717; IEA
- Cspp1 (centrosome and spindle pole associated protein 1): is active in, IBA | located in, IDA PMID:19129481; IEA; ISO

Genes annotated directly: located in, ISS; IEA; ISO (29):
Katnal2, Cfap53, Cul3, Zw10, Fbf1, Poc1a, Bex4, Dync1li1, Cep89, Mcrs1, Sbds, Kansl3, Rgs14, Kansl1, Katnb1, Cdc25b, Katna1, Pkp4, Aunip, Dync1i1, Umod, Ctdp1, Ddx11, Efhc1, Poc1b,
Cep85, Katnal1, Cdk5rap2, Alpk1

Genes annotated directly: located in, IEA; ISO (16):
Birc6, Vps4b, Ikbkg, Calm2, Calm3, Calm1, Rab11a, Vps4a, Cdc6, Cetn1, Gpsm2, Gnai1, Nup62, Topors, Kntc1, Ccnb1

Genes annotated directly: is active in, IBA (6):
Aurkb Plk2 Plk5 Plk3 Tacc1 Aurkc

Genes annotated directly: located in, IEA (55):
Ppp2ca, Cep104, Tubgcp4, Tubgcp3, Abraxas2, Sack1d, Nek7, Cdc20, Cdc14a, Irag2, Ralbp1, Brcc3, Git1, Rae1, Fam110c, Tubgcp2, Alms1, Haus8, Nudcd2, Topbp1, Ctnnb1, Mapre1, Bccip, Tubgcp6, Kif20b,
Ppp2cb, Prc1, Rassf10, Nek6, Tubgcp5, Map10, Rmdn2, Ypel5, Uxt, Clasp2, Spag5, Knstrn, Tnks, Rmdn3, Hnrnpu, Fry, Odf2, Hsf1, Ttc28, Tbccd1, Katnbl1, Mapkbp1, Enkd1, Ckap2, Rassf1,
Rmdn1, Haus1, Ckap2l, Kat5, Ik

Genes annotated directly: is active in, IBA | located in, ISS; IEA; ISO (7):
- Ankrd53 (ankyrin repeat domain 53)
- Cep128 (centrosomal protein 128)
- Cep19 (centrosomal protein 19)
- Cep44 (centrosomal protein 44)
- Lats1 (large tumor suppressor)
- Spdl1 (spindle apparatus coiled-coil protein 1)
- Unc119 (unc-119 lipid binding chaperone)

Complexes and other annotated entities (1):
- Kinetochore MIS12 complex: located in, NAS PMID:21633384

Further genes annotated to more specific terms (29):
- Arhgef7 (Rho guanine nucleotide exchange factor)
- Bnip2 (BCL2/adenovirus E1B interacting protein 2)
- Cep250 (centrosomal protein 250)
- Cntrl (centriolin)
- Dlgap5 (DLG associated protein 5)
- Emd (emerin)
- Eml1 (echinoderm microtubule associated protein like 1)
- Fam161a (family with sequence similarity 161, member A)
- Kash5 (KASH domain containing 5)
- Kifc1 (kinesin family member C1)
- Klhl21 (kelch-like 21)
- Klhl22 (kelch-like 22)
- Lzts2 (leucine zipper, putative tumor suppressor 2)
- Misp (mitotic spindle positioning)
- Nde1 (nudE neurodevelopment protein 1)
- Npm1 (nucleophosmin 1)
- Nsfl1c (NSFL1 (p97) cofactor (p47))
- Nsmce1 (NSE1 homolog, SMC5-SMC6 complex component)
- Nubp2 (nucleotide binding protein 2)
- Or2a7 (olfactory receptor family 2 subfamily A member 7)
- Rock2 (Rho-associated coiled-coil containing protein kinase 2)
- Smc1a (structural maintenance of chromosomes 1A)
- Smc3 (structural maintenance of chromosomes 3)
- Smc6 (structural maintenance of chromosomes 6)
- Spout1 (SPOUT domain containing methyltransferase 1)
- Stag1 (STAG1 cohesin complex component)
- Stag2 (STAG2 cohesin complex component)
- Tmem201 (transmembrane protein 201)
- Ubxn2b (UBX domain protein 2B)
